intestinal type G enteroendocrine cell differentiation
Bos taurus, Gene Ontology annotations

The process in which relatively unspecialized cells acquire specialized structural and/or functional features of an intestinal type G enteroendocrine cell. Intestinal type G enteroendocrine cells are found in the stomach and duodenum and are responsible for the secretion of gastrin and enkephalin.

Identifier: GO:7770021
Parent terms: is a enteroendocrine cell differentiation; is a neuroendocrine cell differentiation
Aspect: biological process
Evidence codes: IEA electronic annotation

Genes annotated directly (1):
- ARX (aristaless related homeobox): involved in, IEA
